Relations of Homo sapiens SFN in curated interaction databases, through Pathway Commons

SFN interacts with AAK1 (IntAct/BioGRID) [PMID 36931259]; AARS1 (IntAct/BioGRID) [PMID 36931259]; AASS (IntAct/BioGRID) [PMID 36931259]; ABL1 (IntAct/BioGRID/HPRD) [PMID 15696159, 16888623, 36931259]; ABL2 (IntAct/BioGRID) [PMID 36931259]; ABLIM1 (IntAct/BioGRID) [PMID 15778465, 36931259]; ABTB2 (IntAct) [PMID 36931259]; ACTA1 (BioGRID) [PMID 17361185, 35831314]; ACTA2 (BioGRID) [PMID 24981860]; ACTG1 (BioGRID) [PMID 17361185, 35831314]; ACTN1 (BioGRID) [PMID 35831314]; AFDN (IntAct) [PMID 36931259]; AFTPH (IntAct/BioGRID) [PMID 36931259]; AGPAT1 (BioGRID) [PMID 33961781]; AGR2 (BioGRID) [PMID 30575818]; AHNAK2 (IntAct/BioGRID) [PMID 36931259]; AJUBA (BIND/IntAct/BioGRID) [PMID 15778465]; AKAP11 (IntAct/BioGRID) [PMID 36931259]; AKAP13 (IntAct/BioGRID) [PMID 36931259]; AKAP9 (IntAct/BioGRID) [PMID 36931259]; AKT1 (IntAct/BioGRID) [PMID 20005908]; ALMS1 (IntAct/BioGRID) [PMID 36931259]; ALPK1 (IntAct) [PMID 36931259]; AMOT (IntAct/BioGRID) [PMID 36931259]; AMPD2 (IntAct/BioGRID) [PMID 36931259].
SFN interacts with ANKRD17 (IntAct/BioGRID) [PMID 36931259]; ANKRD26 (IntAct/BioGRID) [PMID 36931259]; ANKS1A (IntAct/BioGRID) [PMID 15778465, 36931259]; ANPEP (IntAct) [PMID 20699358]; APC (IntAct/BioGRID) [PMID 15778465, 36931259]; APLP2 (BioGRID) [PMID 15778465]; ARAF (IntAct/BioGRID) [PMID 15778465, 25852190, 28205554, 31980649, 36931259]; ARAP2 (IntAct/BioGRID) [PMID 36931259]; ARHGAP11A (IntAct/BioGRID) [PMID 15778465]; ARHGAP19 (IntAct/BioGRID) [PMID 36931259]; ARHGAP21 (IntAct/BioGRID) [PMID 15778465, 36931259]; ARHGAP32 (IntAct/BioGRID) [PMID 15778465, 36931259]; ARHGEF10 (IntAct/BioGRID) [PMID 36931259]; ARHGEF16 (IntAct/BioGRID) [PMID 15778465, 36931259]; ARHGEF17 (IntAct/BioGRID) [PMID 15778465]; ARHGEF2 (IntAct/BioGRID) [PMID 36931259]; ARHGEF28 (IntAct/BioGRID) [PMID 36931259]; ARHGEF5 (IntAct/BioGRID) [PMID 15778465, 36931259]; ARNT (BioGRID) [PMID 27684187]; ATAT1 (IntAct) [PMID 36931259]; ATF2 (IntAct/BioGRID) [PMID 22304920]; ATG13 (IntAct/BioGRID) [PMID 36931259]; ATM (IntAct) [PMID 20843328]; ATXN1 (IntAct/BioGRID) [PMID 36931259]; ATXN2L (IntAct/BioGRID) [PMID 36931259].
SFN interacts with BACH1 (IntAct/BioGRID) [PMID 36931259]; BAD (IntAct/BioGRID/HPRD) [PMID 11697890, 16189514, 20005908, 20179209, 21988832, 31980649 and 2 more]; BAIAP2 (IntAct/BioGRID) [PMID 36931259]; BANP (BioGRID) [PMID 33961781]; BAP1 (BioGRID) [PMID 29686263]; BAX (IntAct/HPRD) [PMID 11574543]; BCAR1 (IntAct/BioGRID) [PMID 15778465, 36931259]; BCR (HPRD) [PMID 16045749]; BLMH (BioGRID) [PMID 24981860]; BLTP3B (IntAct/BioGRID) [PMID 36931259]; BMI1 (IntAct/BioGRID) [PMID 34316702]; BMX (IntAct) [PMID 36931259]; BRAF (IntAct/BioGRID) [PMID 15778465, 27034005, 27684187, 28205554, 31980649, 36931259]; BRSK2 (IntAct) [PMID 36931259]; BTK (IntAct) [PMID 36931259]; BUB1B (IntAct) [PMID 36931259]; C6orf132 (IntAct/BioGRID) [PMID 36931259]; CALML5 (BioGRID) [PMID 24981860]; CAMK2A (IntAct) [PMID 36931259]; CAMK2D (IntAct) [PMID 36931259]; CAMKK1 (IntAct) [PMID 36931259]; CAMKK2 (BioGRID) [PMID 33961781]; CAMSAP1 (IntAct/BioGRID) [PMID 36931259]; CAMSAP2 (IntAct/BioGRID) [PMID 36931259]; CAMSAP3 (IntAct/BioGRID) [PMID 36931259].
SFN interacts with CARD8 (IntAct/BioGRID) [PMID 36931259]; CARMIL1 (IntAct/BioGRID) [PMID 36931259]; CASP14 (BioGRID) [PMID 24981860]; CBARP (IntAct/BioGRID) [PMID 36931259]; CBL (IntAct/BioGRID) [PMID 11697890, 33391517, 36931259]; CBX4 (IntAct/BioGRID) [PMID 21282530, 36931259]; CBY1 (BioGRID) [PMID 26147002]; CCDC102B (IntAct/BioGRID) [PMID 25416956]; CCDC125 (IntAct/BioGRID) [PMID 32296183]; CCDC18 (IntAct/BioGRID) [PMID 36931259]; CCDC88A (IntAct/BioGRID) [PMID 36931259]; CCDC88C (IntAct/BioGRID) [PMID 36931259]; CCN1 (BioGRID) [PMID 17361185]; CCNH (IntAct/BioGRID) [PMID 25416956, 31515488]; CCP110 (IntAct/BioGRID) [PMID 36931259]; CCR1 (BioGRID) [PMID 33961781]; CCSER1 (IntAct/BioGRID) [PMID 36931259]; CCSER2 (IntAct/BioGRID) [PMID 36931259]; CD28 (IntAct) [PMID 36931259]; CD2AP (IntAct/BioGRID) [PMID 36931259]; CDC25A (BioGRID) [PMID 27432908]; CDC25B (IntAct/HPRD) [PMID 15173315, 16672277, 36931259]; CDC25C (IntAct/BioGRID) [PMID 15791647, 36931259]; CDC42BPA (IntAct/BioGRID) [PMID 36931259]; CDC42BPG (IntAct) [PMID 15778465].
SFN interacts with CDC42EP1 (IntAct/BioGRID) [PMID 36931259]; CDC73 (BioGRID) [PMID 27462432]; CDCA7 (BioGRID) [PMID 26186194]; CDH1 (BioGRID) [PMID 25468996]; CDK1 (IntAct/BioGRID/HPRD) [PMID 10524633]; CDK16 (IntAct) [PMID 36931259]; CDK17 (IntAct) [PMID 36931259]; CDK18 (IntAct) [PMID 36931259]; CDK3 (IntAct) [PMID 36931259]; CDR2L (IntAct/BioGRID) [PMID 33961781, 36931259]; CEP112 (IntAct/BioGRID) [PMID 36931259]; CEP131 (IntAct/BioGRID) [PMID 36931259]; CEP162 (IntAct/BioGRID) [PMID 36931259]; CEP170 (IntAct/BioGRID) [PMID 36931259]; CEP170B (IntAct/BioGRID) [PMID 36931259]; CEP192 (IntAct/BioGRID) [PMID 36931259]; CEP350 (IntAct/BioGRID) [PMID 36931259]; CEP89 (IntAct/BioGRID) [PMID 36931259]; CEP95 (IntAct/BioGRID) [PMID 36931259]; CERT1 (BioGRID) [PMID 35271311]; CFTR (IntAct/BioGRID) [PMID 26618866, 29924966]; CGN (IntAct/BioGRID) [PMID 15778465, 36931259]; CGNL1 (IntAct/BioGRID) [PMID 36931259]; CHEK1 (BioGRID) [PMID 11896572]; CHMP4C (BioGRID) [PMID 31586073].
SFN interacts with CHST1 (IntAct/BioGRID/HPRD) [PMID 16189514]; CHTOP (BioGRID) [PMID 17361185]; CLASP1 (IntAct/BioGRID) [PMID 36931259]; CLASP2 (IntAct/BioGRID) [PMID 36931259]; CLK3 (IntAct) [PMID 36931259]; CLMN (IntAct/BioGRID) [PMID 36931259]; CLTC (BioGRID) [PMID 35831314]; COBL (IntAct/BioGRID) [PMID 36931259]; COBLL1 (IntAct/BioGRID) [PMID 36931259]; COP1 (IntAct/BioGRID) [PMID 20843328, 21625211]; COPS5 (BioGRID) [PMID 29226323]; COPS6 (IntAct/BioGRID) [PMID 21625211]; CRK (BioGRID) [PMID 19380743]; CRTC1 (IntAct) [PMID 36931259]; CRTC3 (IntAct/BioGRID) [PMID 36931259]; CRYBG3 (IntAct/BioGRID) [PMID 36931259]; CSNK1D (IntAct) [PMID 36931259]; CSNK1E (IntAct) [PMID 36931259]; CSNK2A1 (IntAct/BioGRID) [PMID 15778465]; CTNNB1 (BioGRID) [PMID 26147002, 27684187]; CTNND1 (IntAct) [PMID 36931259]; CTPS2 (BioGRID) [PMID 35831314]; CTSD (BioGRID) [PMID 24981860]; CYFIP2 (BioGRID) [PMID 35831314]; CYLD (IntAct/BioGRID) [PMID 36931259].
SFN interacts with CYTH2 (IntAct/BioGRID) [PMID 15778465]; DACT1 (IntAct) [PMID 21262972]; DAPK2 (IntAct) [PMID 36931259]; DCAF7 (IntAct/BioGRID) [PMID 15778465]; DCLK2 (IntAct) [PMID 36931259]; DCP1A (IntAct/BioGRID) [PMID 36931259]; DDX24 (BioGRID) [PMID 35864588]; DDX39B (BioGRID) [PMID 32989256]; DDX5 (BioGRID) [PMID 17361185]; DDX6 (IntAct/BioGRID) [PMID 36931259]; DEK (BioGRID) [PMID 17361185]; DENND1A (IntAct/BioGRID) [PMID 36931259]; DENND1B (IntAct/BioGRID) [PMID 36931259]; DENND2B (IntAct/BioGRID) [PMID 15778465, 36931259]; DENND4A (IntAct/BioGRID) [PMID 36931259]; DENND4C (IntAct/BioGRID) [PMID 36931259]; DHFR (BioGRID) [PMID 33961781]; DHX15 (BioGRID) [PMID 17361185]; DKC1 (BioGRID) [PMID 17361185]; DMTN (IntAct/BioGRID) [PMID 33961781, 36931259]; DNAJB1 (IntAct/BioGRID) [PMID 36931259]; DNAJC7 (BioGRID) [PMID 35831314]; DNM1L (IntAct/BioGRID) [PMID 36931259]; DNMBP (IntAct/BioGRID) [PMID 36931259]; DOCK11 (IntAct/BioGRID) [PMID 36931259].
SFN interacts with DOCK7 (IntAct/BioGRID) [PMID 36931259]; DOP1A (IntAct/BioGRID) [PMID 36931259]; DPP8 (BioGRID) [PMID 35831314]; DRG1 (BioGRID) [PMID 17361185]; DSC2 (IntAct/BioGRID) [PMID 36931259]; DSG2 (IntAct/BioGRID) [PMID 36931259]; DST (IntAct/BioGRID) [PMID 36931259]; DSTYK (IntAct) [PMID 36931259]; DTL (IntAct/BioGRID) [PMID 25154416, 36931259]; DTX2 (IntAct/BioGRID) [PMID 15778465]; DUXAP9 (BioGRID) [PMID 30515972]; DYRK1A (IntAct/BioGRID) [PMID 15778465]; DYRK1B (IntAct) [PMID 36931259]; DYRK2 (IntAct) [PMID 36931259]; DYRK4 (IntAct) [PMID 36931259]; EDC3 (IntAct/BioGRID) [PMID 15778465, 36931259]; EDC4 (IntAct/BioGRID) [PMID 36931259]; EEA1 (BioGRID) [PMID 29880877]; EEF1A1 (BioGRID/HPRD) [PMID 17361185]; EGFR (IntAct/BioGRID/HPRD) [PMID 15657067, 16799092, 24189400, 24658140, 25402006, 29880877 and 2 more]; EIF2S1 (BioGRID/HPRD) [PMID 17361185]; EIF3C (BioGRID) [PMID 17361185]; EIF3G (BioGRID) [PMID 17361185]; EIF3H (BioGRID) [PMID 17361185]; EIF3I (BioGRID) [PMID 17361185].
SFN interacts with EIF3J (IntAct/BioGRID) [PMID 36931259]; EIF4B (BioGRID/HPRD) [PMID 17361185, 26344197]; EIF4G1 (BioGRID) [PMID 35831314]; EIF5B (BioGRID) [PMID 17361185]; ENTREP1 (IntAct/BioGRID/HPRD) [PMID 16189514]; EPB41L2 (IntAct/BioGRID) [PMID 36931259]; EPB41L5 (IntAct/BioGRID) [PMID 36931259]; ERBB2 (IntAct) [PMID 36931259]; ERBB4 (IntAct) [PMID 36931259]; ERBIN (IntAct/BioGRID) [PMID 36931259]; ERCC6L (IntAct/BioGRID) [PMID 36931259]; ERRFI1 (BIND/IntAct/BioGRID) [PMID 15778465]; ESR1 (IntAct/BioGRID) [PMID 21182205]; ESR2 (BioGRID) [PMID 29509190]; EXO1 (BioGRID) [PMID 22222486]; EXPH5 (IntAct/BioGRID) [PMID 36931259]; FAM110B (IntAct) [PMID 36931259]; FAM117B (IntAct/BioGRID) [PMID 15778465, 36931259]; FAM131B (BioGRID) [PMID 15778465, 36931259]; FAM13A (IntAct/BioGRID) [PMID 36931259]; FAM163A (BioGRID) [PMID 33961781]; FAM171A1 (IntAct/BioGRID) [PMID 36931259]; FAM171A2 (IntAct/BioGRID) [PMID 36931259]; FAM53B (IntAct/BioGRID) [PMID 15778465, 33961781]; FAM53C (IntAct/BioGRID) [PMID 25416956].
SFN interacts with FAM83B (IntAct/BioGRID) [PMID 36931259]; FAM83G (IntAct/BioGRID) [PMID 36931259]; FAM83H (IntAct/BioGRID) [PMID 36931259]; FAM86C1P (BioGRID) [PMID 33961781]; FAM9B (IntAct/BioGRID) [PMID 25416956]; FANCD2 (BioGRID) [PMID 31180492]; FBXW7 (BioGRID) [PMID 33658012]; FGD6 (IntAct/BioGRID) [PMID 36931259]; FHL1 (BioGRID) [PMID 28094252]; FMN2 (IntAct/BioGRID) [PMID 36931259]; FOXK1 (IntAct) [PMID 36931259]; FOXO1 (IntAct/BioGRID) [PMID 28205554, 36931259]; FOXO3 (IntAct/BioGRID) [PMID 36931259]; FOXO4 (IntAct/BioGRID) [PMID 25416956, 36931259]; FRMD6 (IntAct/BioGRID) [PMID 28514442, 36931259]; FRYL (IntAct/BioGRID) [PMID 36931259]; G3BP1 (BioGRID) [PMID 17361185, 26777405]; G3BP2 (BioGRID) [PMID 17361185]; G6PD (BioGRID) [PMID 22863883]; GAB1 (IntAct/BioGRID) [PMID 36931259]; GAB2 (IntAct/BioGRID) [PMID 19172738, 31980649, 36931259]; GABARAPL1 (IntAct) [PMID 20562859]; GAN (IntAct/BioGRID) [PMID 15778465, 26186194, 36931259]; GAPVD1 (IntAct/BioGRID) [PMID 36931259]; GARRE1 (IntAct/BioGRID) [PMID 36931259].
SFN interacts with GBF1 (IntAct/BioGRID) [PMID 36931259]; GIGYF1 (IntAct/BioGRID) [PMID 36931259]; GOT1 (BioGRID) [PMID 33961781]; GPBP1 (IntAct/BioGRID) [PMID 36931259]; GPC1 (BioGRID) [PMID 27576135]; GPRIN2 (IntAct/BioGRID/HPRD) [PMID 15778465, 16189514]; GRB10 (IntAct/BioGRID) [PMID 31980649, 36931259]; GRB7 (IntAct/BioGRID) [PMID 15778465]; GRIP1 (IntAct/BioGRID) [PMID 36931259]; GRK4 (IntAct/BioGRID) [PMID 32707033]; GRK7 (IntAct) [PMID 36931259]; GSK3A (IntAct/BioGRID) [PMID 27684187, 36931259]; H1-0 (BioGRID) [PMID 17361185]; H1-2 (BioGRID) [PMID 17361185]; H1-3 (BioGRID) [PMID 17361185]; H2BC3 (BioGRID) [PMID 17361185]; HAUS8 (IntAct/BioGRID) [PMID 36931259]; HDAC4 (IntAct/BioGRID) [PMID 15778465, 16767219, 23752268, 27684187, 31040226, 36931259]; HDAC5 (IntAct/BioGRID/HPRD) [PMID 15367659, 15923258, 23752268]; HDAC7 (IntAct/DIP/BioGRID) [PMID 15778465, 18339811, 23752268]; HDAC9 (BioGRID) [PMID 15166223]; HECTD1 (IntAct/BioGRID) [PMID 36931259]; HIPK4 (IntAct) [PMID 36931259]; HIVEP3 (IntAct) [PMID 34341191]; HJURP (IntAct) [PMID 36931259].
SFN interacts with HNRNPD (IntAct/BioGRID/HPRD) [PMID 16902409]; HNRNPM (BioGRID) [PMID 17361185]; HNRNPU (IntAct/BioGRID) [PMID 15778465]; HSP90B1 (BioGRID) [PMID 35831314]; HSPA5 (BioGRID) [PMID 26344197]; HSPA8 (BioGRID) [PMID 32687490]; HSPH1 (BioGRID) [PMID 35831314]; IGBP1 (BioGRID) [PMID 26344197]; IGF1R (IntAct/BioGRID) [PMID 36736316, 36931259]; IKBKE (IntAct) [PMID 36931259]; ILDR2 (IntAct) [PMID 15778465]; ILK (IntAct) [PMID 36931259]; IMPDH2 (BioGRID) [PMID 17361185]; INA (IntAct/BioGRID) [PMID 36931259]; INAVA (IntAct) [PMID 15778465]; ING1 (IntAct/BioGRID/HPRD) [PMID 16581770]; INPP5F (IntAct/BioGRID) [PMID 36931259]; INSR (BioGRID) [PMID 36736316]; IPO5 (BioGRID) [PMID 26344197]; IPO9 (BioGRID) [PMID 35831314]; IRS1 (IntAct/BioGRID) [PMID 15778465, 36931259]; IRS2 (IntAct/BioGRID) [PMID 15778465, 36931259]; IRS4 (IntAct/BioGRID) [PMID 36931259]; ISCU (IntAct/BioGRID) [PMID 15778465, 36931259]; ISG15 (BioGRID) [PMID 17222803].
SFN interacts with ITCH (IntAct/BioGRID) [PMID 15778465]; ITK (IntAct/BioGRID) [PMID 32707033, 36931259]; ITPRID2 (IntAct/BioGRID) [PMID 36931259]; IVL (BioGRID) [PMID 24981860]; JADE1 (IntAct/BioGRID) [PMID 24981860]; JCAD (IntAct/BioGRID) [PMID 36931259]; KANK1 (IntAct) [PMID 18458160]; KAT7 (BioGRID) [PMID 24981860]; KCNA7 (IntAct) [PMID 36931259]; KCNK15 (HPRD) [PMID 12433946]; KCNK3 (HPRD) [PMID 12433946]; KCNK9 (HPRD) [PMID 12433946]; KCNQ5 (IntAct/BioGRID) [PMID 36931259]; KCTD8 (IntAct) [PMID 36931259]; KIAA0232 (IntAct/BioGRID) [PMID 36931259]; KIAA0408 (IntAct/BioGRID/HPRD) [PMID 16189514]; KIAA0930 (IntAct/BioGRID) [PMID 15778465, 26186194, 28514442, 33961781, 36931259]; KIAA1549 (BioGRID) [PMID 15778465, 27034005, 27684187, 28205554, 31980649]; KIAA1671 (IntAct/BioGRID) [PMID 36931259]; KIF13A (IntAct/BioGRID) [PMID 36931259]; KIF13B (IntAct/BioGRID) [PMID 36931259]; KIF14 (IntAct/BioGRID) [PMID 36931259]; KIF1B (IntAct/BioGRID) [PMID 35831314, 36931259]; KIF1C (IntAct) [PMID 36931259]; KIF23 (IntAct/BioGRID) [PMID 15778465, 31586073, 36931259].
SFN interacts with KIF26B (IntAct/BioGRID) [PMID 36931259]; KIF2A (IntAct/BioGRID) [PMID 36931259]; KIF5B (IntAct/BioGRID) [PMID 15778465, 36931259]; KLC1 (IntAct/BioGRID) [PMID 15778465]; KLC2 (IntAct/BioGRID) [PMID 15778465, 35831314, 36931259]; KLC3 (IntAct) [PMID 36931259]; KLC4 (IntAct/BioGRID) [PMID 36931259]; KLHDC2 (IntAct/BioGRID) [PMID 15778465]; KMT2A (IntAct/BioGRID) [PMID 36931259]; KRAS (BioGRID) [PMID 27684187]; KRT1 (BioGRID) [PMID 17361185]; KRT10 (BioGRID) [PMID 17361185]; KRT18 (IntAct/BioGRID) [PMID 36931259]; KRT19 (IntAct/BioGRID) [PMID 36931259]; KRT2 (BioGRID) [PMID 17361185]; KRT77 (BioGRID) [PMID 36931259]; KRT8 (IntAct/BioGRID) [PMID 36931259]; KSR1 (IntAct/BioGRID) [PMID 36931259]; LAD1 (IntAct/BioGRID) [PMID 15778465]; LARP1 (IntAct/BioGRID) [PMID 35831314, 36931259]; LASP1 (BioGRID) [PMID 29226323]; LATS1 (IntAct/BioGRID) [PMID 36931259]; LCK (IntAct) [PMID 36931259]; LGALS7 (BioGRID) [PMID 24981860]; LGALS7B (BioGRID) [PMID 24981860].
SFN interacts with LIMA1 (IntAct/BioGRID) [PMID 36931259]; LIMK1 (IntAct) [PMID 36931259]; LIMK2 (IntAct) [PMID 36931259]; LMO7 (IntAct/BioGRID) [PMID 15778465]; LMTK2 (IntAct/BioGRID) [PMID 36931259]; LNX2 (IntAct/BioGRID) [PMID 27107012]; LONRF1 (IntAct/BioGRID) [PMID 25416956]; LOXL2 (BioGRID) [PMID 31409639]; LRRC59 (BioGRID) [PMID 17361185]; LRRK2 (IntAct/BioGRID) [PMID 24510904, 28202711, 31046837]; LSR (IntAct/BioGRID) [PMID 15778465, 36931259]; LUC7L2 (BioGRID) [PMID 17361185]; LUZP1 (IntAct/BioGRID) [PMID 36931259]; LYST (IntAct/BioGRID) [PMID 36931259]; MACF1 (IntAct/BioGRID) [PMID 36931259]; MAGEA1 (IntAct/BioGRID) [PMID 25416956]; MAGEB2 (BioGRID) [PMID 17361185]; MAGI1 (IntAct/BioGRID) [PMID 15778465]; MALAT1 (BioGRID) [PMID 28973437]; MAP1A (IntAct/BioGRID) [PMID 35044719]; MAP1B (IntAct/BioGRID) [PMID 17361185, 36931259]; MAP2 (IntAct/BioGRID) [PMID 36931259]; MAP2K3 (IntAct/BioGRID) [PMID 31980649, 36736316]; MAP2K5 (IntAct/BioGRID) [PMID 32707033]; MAP2K7 (IntAct) [PMID 36931259].
SFN interacts with MAP3K10 (IntAct/BioGRID) [PMID 36931259]; MAP3K14 (IntAct) [PMID 36931259]; MAP3K2 (IntAct/BioGRID) [PMID 15778465, 26496610, 36931259]; MAP3K20 (IntAct/BioGRID) [PMID 15778465, 36931259]; MAP3K21 (IntAct/BioGRID) [PMID 36931259]; MAP3K5 (IntAct/HPRD) [PMID 15023544]; MAP3K6 (IntAct/BioGRID) [PMID 32707033, 36931259]; MAP3K9 (IntAct) [PMID 36931259]; MAP4 (IntAct/BioGRID) [PMID 36931259]; MAP4K1 (IntAct) [PMID 36931259]; MAP4K4 (IntAct/BioGRID) [PMID 36931259]; MAP7D1 (IntAct/BioGRID) [PMID 36931259]; MAP7D3 (IntAct/BioGRID) [PMID 36931259]; MAPK4 (IntAct) [PMID 36931259]; MAPK6 (BioGRID) [PMID 36736316]; MAPKAP1 (IntAct/BioGRID) [PMID 15778465]; MAPRE2 (BioGRID) [PMID 33961781]; MAPT (IntAct/BioGRID) [PMID 26402096, 28575131, 35063084, 36931259]; MARK1 (IntAct/BioGRID) [PMID 15778465, 36736316]; MARK2 (IntAct/BioGRID) [PMID 15778465, 36736316]; MARK3 (IntAct/BioGRID/HPRD) [PMID 15778465, 16189514, 36736316, 36931259]; MAST2 (IntAct/BioGRID) [PMID 36931259]; MAST4 (IntAct/BioGRID) [PMID 36931259]; MATK (IntAct) [PMID 36931259]; MATR3 (IntAct/BioGRID) [PMID 36931259].
SFN interacts with MCM2 (BioGRID) [PMID 25963833]; MDM2 (IntAct/BioGRID) [PMID 17546054, 19166854]; MDM4 (IntAct/BioGRID/HPRD) [PMID 16511560, 16511572, 36931259]; MECR (BioGRID) [PMID 9795230]; MET (BioGRID) [PMID 29880877]; MEX3B (IntAct) [PMID 36931259]; MEX3C (IntAct) [PMID 36931259]; MIEF1 (IntAct/BioGRID) [PMID 36931259]; MIIP (IntAct/BioGRID) [PMID 36931259]; MINK1 (IntAct/BioGRID) [PMID 36931259]; MKRN3 (IntAct/BioGRID) [PMID 25416956, 27107012]; MLXIP (IntAct) [PMID 36931259]; MLXIPL (IntAct) [PMID 36931259]; MORC3 (IntAct) [PMID 36931259]; MPHOSPH9 (IntAct/BioGRID) [PMID 36931259]; MPRIP (IntAct/BioGRID) [PMID 15778465, 36931259]; MRPS28 (IntAct) [PMID 36931259]; MST1R (BioGRID/HPRD) [PMID 12919677, 14505491]; MTCL2 (IntAct/BioGRID) [PMID 36931259]; MTMR12 (IntAct/BioGRID) [PMID 36931259]; MTMR4 (IntAct/BioGRID) [PMID 28675297, 36931259]; MTOR (IntAct/BioGRID) [PMID 36931259]; MTSS2 (IntAct/BioGRID) [PMID 36931259]; MTUS1 (IntAct/BioGRID) [PMID 36931259]; MUSK (IntAct) [PMID 36931259].
SFN interacts with MYC (BioGRID) [PMID 36424410]; MYCBP2 (IntAct/BioGRID) [PMID 15778465, 36931259]; MYH11 (BioGRID) [PMID 17361185]; MYLK2 (IntAct) [PMID 36931259]; MYLK3 (IntAct) [PMID 36931259]; MYO9A (IntAct/BioGRID) [PMID 36931259]; N4BP3 (IntAct/BioGRID) [PMID 36931259]; NADK (IntAct/BioGRID) [PMID 36931259]; NAV1 (IntAct/BioGRID) [PMID 36931259]; NAV2 (IntAct/BioGRID) [PMID 36931259]; NCKAP5L (IntAct/BioGRID) [PMID 36931259]; NCOA6 (IntAct/BioGRID) [PMID 36931259]; NEDD4 (IntAct) [PMID 36931259]; NEDD4L (IntAct/BioGRID) [PMID 15778465, 34294877, 36931259]; NEK1 (IntAct) [PMID 36931259]; NEK11 (IntAct/BioGRID) [PMID 32707033]; NEK4 (IntAct/BioGRID) [PMID 32707033]; NEK8 (IntAct/BioGRID) [PMID 32707033]; NEK9 (IntAct) [PMID 36931259]; NEURL1 (IntAct) [PMID 36931259]; NF1 (IntAct) [PMID 36931259]; NFATC3 (IntAct/BioGRID) [PMID 36931259]; NFIA (BioGRID) [PMID 35140242]; NFIB (BioGRID) [PMID 35140242]; NFIC (BioGRID) [PMID 35140242].
SFN interacts with NHS (IntAct/BioGRID) [PMID 36931259]; NHSL3 (IntAct/BioGRID) [PMID 36931259]; NINL (BioGRID) [PMID 26485645]; NOLC1 (IntAct/BioGRID) [PMID 36931259]; NONO (BioGRID) [PMID 17361185]; NOXA1 (HPRD) [PMID 12816952]; NR3C1 (IntAct/BioGRID/HPRD) [PMID 12730237]; NRBP1 (BioGRID) [PMID 35831314]; NSFL1C (BioGRID) [PMID 26344197]; NTAQ1 (IntAct/BioGRID/HPRD) [PMID 16189514, 32296183]; NTRK1 (BioGRID) [PMID 25921289]; NTRK3 (IntAct/BioGRID) [PMID 32707033, 36931259]; NUAK2 (IntAct/BioGRID) [PMID 32707033, 36931259]; NUB1 (IntAct/BioGRID) [PMID 36931259]; NUMB (IntAct/BioGRID) [PMID 36931259]; NUMBL (IntAct) [PMID 36931259]; NUP93 (IntAct/BioGRID) [PMID 36931259]; OBI1 (IntAct/BioGRID) [PMID 36931259]; OCRL (IntAct) [PMID 25107275]; OSBP (BioGRID) [PMID 35831314]; OSBPL3 (IntAct/BioGRID) [PMID 15778465]; OTUB1 (IntAct) [PMID 26752685]; OXSR1 (BioGRID) [PMID 33961781]; PABIR1 (IntAct/BioGRID) [PMID 36931259]; PABIR2 (BioGRID) [PMID 33961781].
SFN interacts with PABPC1 (IntAct/BioGRID) [PMID 26344197, 36931259]; PACS2 (IntAct) [PMID 15778465]; PAK2 (BioGRID) [PMID 22863883]; PAK4 (IntAct/BioGRID) [PMID 15778465, 36931259]; PAK5 (IntAct) [PMID 36931259]; PAK6 (IntAct) [PMID 36931259]; PALLD (IntAct/BioGRID) [PMID 36931259]; PAN3 (IntAct/BioGRID) [PMID 36931259]; PARD3 (IntAct/BioGRID) [PMID 15778465, 36931259]; PARD3B (IntAct/BioGRID) [PMID 15778465, 36931259]; PATZ1 (IntAct) [PMID 36931259]; PAX9 (IntAct/BioGRID) [PMID 32296183]; PCDH7 (BioGRID) [PMID 36762613]; PCM1 (IntAct) [PMID 36931259]; PDE3B (IntAct) [PMID 36931259]; PDGFRA (IntAct) [PMID 36931259]; PDPK1 (IntAct/BioGRID) [PMID 31980649, 36736316]; PDZD11 (IntAct) [PMID 15778465]; PEAK1 (IntAct/BioGRID) [PMID 36931259]; PEBP1 (IntAct/BioGRID) [PMID 31980649]; PGK1 (BioGRID) [PMID 26344197]; PHACTR4 (IntAct) [PMID 36931259]; PHF3 (IntAct/BioGRID) [PMID 36931259]; PHLDB1 (IntAct/BioGRID) [PMID 36931259]; PHLDB2 (IntAct/BioGRID) [PMID 36931259].
SFN interacts with PI4KB (IntAct/BioGRID) [PMID 15778465]; PIAS1 (BioGRID) [PMID 34537242]; PIGT (BioGRID) [PMID 33961781]; PIH1D1 (BioGRID) [PMID 28515276]; PIK3C2A (IntAct/BioGRID) [PMID 36931259]; PIK3C2B (IntAct/BioGRID) [PMID 15778465, 36931259]; PIM3 (IntAct/BioGRID) [PMID 32707033]; PJA2 (IntAct/BioGRID) [PMID 36931259]; PKHD1 (BioGRID) [PMID 15778465, 36931259]; PKN2 (IntAct/BioGRID) [PMID 32707033]; PKP2 (IntAct/BioGRID) [PMID 15778465, 36931259]; PKP3 (IntAct/BioGRID) [PMID 15778465]; PLCH1 (IntAct/BioGRID) [PMID 36931259]; PLD6 (IntAct/BioGRID) [PMID 26186194, 28514442, 33961781]; PLEC (IntAct/BioGRID) [PMID 17361185, 36931259]; PLEKHA1 (IntAct/BioGRID) [PMID 36931259]; PLEKHA5 (IntAct/BioGRID) [PMID 36931259]; PLEKHA7 (IntAct/BioGRID) [PMID 36931259]; PLEKHF2 (IntAct/BioGRID/HPRD) [PMID 16189514]; PLEKHG3 (IntAct/BioGRID) [PMID 36931259]; PLEKHM3 (IntAct) [PMID 36931259]; PLK1 (IntAct) [PMID 36931259]; PLK2 (IntAct) [PMID 36931259]; PLK4 (IntAct/BioGRID/HPRD) [PMID 16189514, 36931259]; PML (IntAct) [PMID 36931259].
SFN interacts with PMVK (BioGRID) [PMID 35271311]; POF1B (BioGRID) [PMID 24981860]; POLD1 (BioGRID) [PMID 27684187]; POTEF (IntAct) [PMID 36931259]; PPFIA1 (IntAct/BioGRID) [PMID 35831314, 36931259]; PPFIBP1 (IntAct/BioGRID) [PMID 15778465, 36931259]; PPFIBP2 (IntAct/BioGRID) [PMID 15778465]; PPIB (BioGRID) [PMID 17361185, 26344197]; PPIE (BioGRID) [PMID 27684187]; PPIP5K2 (IntAct) [PMID 36931259]; PPP1CA (BioGRID) [PMID 35831314]; PPP1R12A (IntAct/BioGRID) [PMID 36931259]; PPP1R12C (IntAct/BioGRID) [PMID 36931259]; PPP1R2 (BioGRID) [PMID 26344197]; PPP1R3D (IntAct/BioGRID) [PMID 15778465]; PPP1R3E (IntAct/BioGRID) [PMID 36931259]; PPP2R2B (BioGRID) [PMID 33961781]; PPP4R4 (IntAct/BioGRID) [PMID 36931259]; PRAG1 (IntAct) [PMID 15778465, 36931259]; PRDX4 (BioGRID) [PMID 35831314]; PRKAA1 (BioGRID) [PMID 36736316]; PRKAA2 (IntAct/BioGRID) [PMID 36736316, 36931259]; PRKAR2A (IntAct) [PMID 11414803]; PRKCE (IntAct/BioGRID) [PMID 31980649, 36931259]; PRKCG (IntAct) [PMID 36931259].
SFN interacts with PRKN (BioGRID) [PMID 35256949]; PRPF8 (BioGRID) [PMID 28515276]; PRR5 (IntAct/BioGRID) [PMID 33961781, 36931259]; PRRC2C (IntAct/BioGRID) [PMID 36931259]; PSD3 (IntAct) [PMID 36931259]; PSME3 (BioGRID) [PMID 26344197]; PTK2B (IntAct) [PMID 36931259]; PTOV1 (IntAct/BioGRID) [PMID 15778465]; PTPN13 (IntAct/BioGRID) [PMID 36931259]; PTPN14 (IntAct/BioGRID) [PMID 36931259]; PTPN2 (IntAct/BioGRID) [PMID 15778465]; PTPN3 (IntAct/BioGRID) [PMID 15778465]; PUM1 (IntAct/BioGRID) [PMID 36931259]; RAB11FIP1 (IntAct/BioGRID) [PMID 36931259]; RAB11FIP2 (IntAct) [PMID 36931259]; RAB11FIP5 (IntAct) [PMID 36931259]; RAB3IP (IntAct/BioGRID) [PMID 25416956]; RABGAP1L (IntAct/BioGRID) [PMID 36931259]; RABGEF1 (IntAct/BioGRID) [PMID 36931259]; RACGAP1 (IntAct/BioGRID) [PMID 15778465]; RACK1 (BioGRID) [PMID 17361185]; RAE1 (IntAct/BioGRID) [PMID 15778465]; RAF1 (IntAct/BioGRID) [PMID 11697890, 15778465, 16041367, 16093354, 25852190, 26578655 and 3 more]; RALGAPA1 (IntAct/BioGRID) [PMID 36931259]; RALGPS2 (IntAct/BioGRID) [PMID 15778465, 36931259].
SFN interacts with RAN (IntAct) [PMID 29748336]; RANBP3 (BioGRID) [PMID 24981860]; RAP1GAP (IntAct/BioGRID) [PMID 36931259]; RAPGEF6 (IntAct/BioGRID) [PMID 36931259]; RASAL2 (IntAct/BioGRID) [PMID 36931259]; RASSF1 (IntAct) [PMID 20069457]; RASSF2 (IntAct/BioGRID) [PMID 36931259]; RASSF8 (IntAct) [PMID 36931259]; RBBP7 (IntAct/BioGRID) [PMID 36931259]; RBM14 (IntAct/BioGRID) [PMID 36931259]; RBM25 (BioGRID) [PMID 17361185]; RBM39 (BioGRID) [PMID 17361185]; RBM7 (IntAct/BioGRID) [PMID 36931259]; RBMX (BioGRID) [PMID 35831314]; RECQL4 (BioGRID) [PMID 34921745]; REEP3 (IntAct/BioGRID) [PMID 15778465, 36931259]; REEP4 (IntAct/BioGRID) [PMID 15778465, 36931259]; REPS2 (IntAct) [PMID 18647389]; RFFL (HPRD) [PMID 18382127]; RGS12 (IntAct/BioGRID) [PMID 36931259]; RHPN2 (IntAct/BioGRID) [PMID 15778465]; RICTOR (IntAct/BioGRID) [PMID 15778465, 36931259]; RIMKLA (IntAct/BioGRID) [PMID 36931259]; RIPK2 (IntAct) [PMID 36931259]; RND3 (IntAct/BioGRID) [PMID 15778465, 23622247].
SFN interacts with RNF10 (IntAct) [PMID 36931259]; RNF115 (BioGRID) [PMID 22315970]; RNF126 (BioGRID) [PMID 34563636]; RNF180 (IntAct) [PMID 36931259]; RNF8 (BioGRID) [PMID 35831895]; RNH1 (BioGRID) [PMID 35831314]; RNLS (IntAct) [PMID 30456273]; ROR2 (IntAct/BioGRID) [PMID 36931259]; RPAP3 (BioGRID) [PMID 35831314]; RPL10 (BioGRID) [PMID 17361185]; RPL13 (BioGRID) [PMID 17361185]; RPL17 (BioGRID) [PMID 17361185]; RPL18 (BioGRID) [PMID 17361185]; RPL23A (BioGRID) [PMID 17361185]; RPL24 (BioGRID) [PMID 17361185]; RPL26 (BioGRID) [PMID 17361185]; RPL27A (BioGRID) [PMID 17361185]; RPL34 (BioGRID) [PMID 17361185]; RPL35 (BioGRID) [PMID 17361185]; RPL38 (BioGRID) [PMID 17361185]; RPL4 (BioGRID) [PMID 17361185]; RPL7A (BioGRID) [PMID 17361185]; RPL8 (BioGRID) [PMID 17361185]; RPS10 (BioGRID) [PMID 35831314]; RPS11 (BioGRID) [PMID 17361185].
SFN interacts with RPS13 (BioGRID) [PMID 17361185]; RPS15A (BioGRID) [PMID 17361185]; RPS16 (BioGRID) [PMID 17361185]; RPS18 (BioGRID) [PMID 17361185]; RPS19 (BioGRID) [PMID 17361185]; RPS2 (BioGRID) [PMID 17361185]; RPS20 (BioGRID) [PMID 17361185]; RPS21 (BioGRID) [PMID 17361185]; RPS25 (BioGRID) [PMID 17361185]; RPS3 (BioGRID) [PMID 17361185]; RPS3A (BioGRID) [PMID 17361185]; RPS6 (BioGRID) [PMID 17361185]; RPS6KA2 (IntAct) [PMID 36931259]; RPS8 (BioGRID) [PMID 17361185]; RPS9 (BioGRID) [PMID 17361185]; RPSA (BioGRID) [PMID 17361185]; RRAGC (BioGRID) [PMID 35831314]; RUSC2 (IntAct/BioGRID) [PMID 36931259]; RUVBL2 (BioGRID) [PMID 35831314]; RYBP (IntAct) [PMID 34316702]; SAMD4A (IntAct/BioGRID) [PMID 15778465, 36931259]; SAMD4B (IntAct) [PMID 36931259]; SAMSN1 (BioGRID) [PMID 20478393]; SAP130 (BioGRID) [PMID 35831314]; SAP18 (BioGRID) [PMID 17361185].
SFN interacts with SASH1 (IntAct/BioGRID) [PMID 15778465, 36931259]; SAV1 (IntAct/BioGRID) [PMID 15778465]; SCEL (IntAct) [PMID 15778465]; SCRIB (IntAct/BioGRID) [PMID 36931259]; SERBP1 (BioGRID) [PMID 17361185]; SERPINB3 (BioGRID) [PMID 24981860]; SERPINB5 (BioGRID) [PMID 24981860]; SETD1A (BioGRID) [PMID 29474905]; SFPQ (BioGRID) [PMID 17361185]; SGF29 (IntAct) [PMID 15778465]; SH2D3A (IntAct/BioGRID) [PMID 15778465]; SH3BP4 (IntAct/BioGRID) [PMID 15778465, 33761321, 36931259]; SH3D19 (IntAct/BioGRID) [PMID 36931259]; SH3PXD2A (IntAct/BioGRID) [PMID 36931259]; SH3RF1 (IntAct/BioGRID) [PMID 36931259]; SHC1 (IntAct/BioGRID) [PMID 31980649]; SHCBP1 (IntAct/BioGRID) [PMID 15778465]; SHKBP1 (IntAct) [PMID 36931259]; SHROOM1 (IntAct) [PMID 15778465]; SHROOM3 (IntAct/BioGRID) [PMID 15778465, 36931259]; SHTN1 (IntAct/BioGRID) [PMID 36931259]; SIK1 (IntAct) [PMID 36931259]; SIK2 (BioGRID) [PMID 36736316]; SIK3 (IntAct/BioGRID) [PMID 22588126, 36931259]; SIPA1L1 (IntAct/BioGRID) [PMID 15778465, 36931259].
SFN interacts with SIPA1L2 (IntAct/BioGRID) [PMID 36931259]; SIPA1L3 (IntAct/BioGRID) [PMID 15778465, 36931259]; SIRT1 (IntAct) [PMID 20375098]; SKA3 (IntAct/BioGRID) [PMID 36931259]; SKP1 (BioGRID) [PMID 30728155]; SLC4A7 (IntAct/BioGRID) [PMID 36931259]; SLK (BioGRID) [PMID 26344197, 35831314]; SMTNL2 (IntAct/BioGRID) [PMID 28514442, 33961781]; SNRK (IntAct) [PMID 36931259]; SNRPA (BioGRID) [PMID 17361185]; SNRPF (BioGRID) [PMID 22863883]; SNRPN (BioGRID) [PMID 17361185]; SORBS1 (IntAct/BioGRID) [PMID 36931259]; SORBS2 (IntAct/BioGRID) [PMID 15778465, 36931259]; SOX2 (BioGRID) [PMID 34732716]; SPATA13 (IntAct) [PMID 36931259]; SPECC1 (IntAct/BioGRID) [PMID 36931259]; SPIRE1 (IntAct/BioGRID) [PMID 15778465]; SPIRE2 (IntAct/BioGRID) [PMID 36931259]; SPTAN1 (IntAct/BioGRID) [PMID 35831314, 36931259]; SPTBN1 (BioGRID) [PMID 35831314]; SQSTM1 (IntAct/BioGRID) [PMID 36931259]; SRGAP2 (IntAct/BioGRID) [PMID 36931259]; SRPK3 (IntAct) [PMID 36931259]; SRRM2 (IntAct/BioGRID) [PMID 15778465].
SFN interacts with SRSF1 (BioGRID) [PMID 17361185]; SRSF10 (IntAct/BioGRID) [PMID 15778465, 36931259]; SRSF2 (BioGRID) [PMID 17361185]; SRSF4 (BioGRID) [PMID 17361185]; SRSF8 (BioGRID) [PMID 17361185]; SSH2 (IntAct/BioGRID) [PMID 36931259]; ST13 (BioGRID) [PMID 35831314]; STAT3 (IntAct/BioGRID) [PMID 36931259]; STK32C (IntAct) [PMID 36931259]; STOX2 (IntAct/BioGRID) [PMID 36931259]; STXBP4 (IntAct/BioGRID) [PMID 36931259]; SUB1 (BioGRID) [PMID 17361185]; SUPT16H (BioGRID) [PMID 17361185]; SVIL (IntAct/BioGRID) [PMID 36931259]; SYNJ2 (IntAct/BioGRID) [PMID 15778465, 36931259]; SYNRG (IntAct/BioGRID) [PMID 36931259]; TAB1 (IntAct/BioGRID) [PMID 36931259]; TAB2 (IntAct/BioGRID) [PMID 36931259]; TAB3 (IntAct/BioGRID) [PMID 36931259]; TAF15 (BioGRID) [PMID 17361185]; TANC1 (IntAct/BioGRID) [PMID 36931259]; TANC2 (IntAct/BioGRID) [PMID 36931259]; TARDBP (BioGRID) [PMID 20020773]; TBC1D1 (IntAct) [PMID 36931259]; TBC1D4 (IntAct/BioGRID) [PMID 36931259].
SFN interacts with TBC1D5 (IntAct/BioGRID) [PMID 36931259]; TBL3 (IntAct/BioGRID/HPRD) [PMID 16189514]; TESK1 (IntAct) [PMID 36931259]; TESK2 (IntAct) [PMID 36931259]; TET2 (IntAct/BioGRID) [PMID 36931259]; TEX14 (IntAct/BioGRID) [PMID 32707033]; TEX2 (IntAct/BioGRID) [PMID 36931259]; TIAM1 (IntAct/BioGRID) [PMID 36931259]; TJP1 (IntAct/BioGRID) [PMID 36931259]; TJP2 (IntAct/BioGRID) [PMID 15778465]; TMCC1 (IntAct/BioGRID) [PMID 36931259]; TMCC3 (IntAct/BioGRID) [PMID 36931259]; TNFAIP3 (IntAct) [PMID 36931259]; TNIK (IntAct/BioGRID) [PMID 32707033]; TNK1 (IntAct/BioGRID) [PMID 15778465, 25852190, 36931259]; TNS3 (IntAct/BioGRID) [PMID 36931259]; TNS4 (IntAct/BioGRID) [PMID 15778465]; TP53 (BIND/IntAct/BioGRID) [PMID 11896572, 14517281, 15574328, 16009130, 17546054, 20206173 and 2 more]; TP53BP2 (IntAct/BioGRID) [PMID 36931259]; TP63 (BioGRID) [PMID 15467455]; TPD52L1 (IntAct) [PMID 19732746]; TRAK1 (IntAct/BioGRID) [PMID 36931259]; TRIM25 (BioGRID/HPRD) [PMID 12075357]; TRIM28 (BioGRID) [PMID 26344197]; TRIM32 (IntAct/BioGRID) [PMID 15778465, 23444366].
SFN interacts with TRIM62 (IntAct/BioGRID) [PMID 26186194, 28514442, 33961781]; TRIM67 (BioGRID) [PMID 36215168]; TRIM68 (IntAct) [PMID 36931259]; TRIM9 (IntAct) [PMID 36931259]; TRIP11 (IntAct/BioGRID) [PMID 36931259]; TRIP12 (IntAct/BioGRID) [PMID 35831314, 36931259]; TRPM7 (IntAct/BioGRID) [PMID 36931259]; TSC2 (IntAct/BioGRID/HPRD) [PMID 12438239, 36931259]; TSC22D4 (IntAct) [PMID 36931259]; TSSK1B (IntAct) [PMID 36931259]; TSSK2 (IntAct) [PMID 36931259]; TTC28 (IntAct) [PMID 36931259]; TXNL1 (BioGRID) [PMID 26344197]; UAP1 (IntAct/BioGRID) [PMID 36931259]; UBE2R2 (BioGRID) [PMID 22863883]; UBE2V1 (BioGRID) [PMID 22863883]; USP31 (IntAct/BioGRID) [PMID 36931259]; USP4 (BioGRID) [PMID 22706160]; USP43 (IntAct) [PMID 15778465]; USP53 (IntAct/BioGRID) [PMID 36931259]; USP54 (IntAct/BioGRID) [PMID 36931259]; USP6NL (IntAct/BioGRID) [PMID 36931259]; USP7 (BioGRID) [PMID 35831314]; USP8 (IntAct/BioGRID) [PMID 15778465, 29880877, 36931259]; VCL (BioGRID) [PMID 22863883].
SFN interacts with VCP (BioGRID) [PMID 35562734]; VCPIP1 (IntAct/BioGRID) [PMID 36931259]; VIM (IntAct/BioGRID) [PMID 36931259]; VIRMA (IntAct/BioGRID) [PMID 36931259]; VPS13D (IntAct) [PMID 36931259]; WDR26 (IntAct/BioGRID) [PMID 36931259]; WDR37 (IntAct) [PMID 15778465]; WDR59 (IntAct) [PMID 36931259]; WDR62 (IntAct/BioGRID) [PMID 36931259]; WEE1 (IntAct/BioGRID) [PMID 15778465, 36931259]; WNK1 (IntAct/BioGRID) [PMID 36931259]; WNK4 (IntAct) [PMID 36931259]; WWC2 (IntAct/BioGRID) [PMID 36931259]; WWP2 (IntAct) [PMID 36931259]; YAP1 (IntAct/BioGRID) [PMID 25670079, 25796446, 26933062, 27684187, 36931259]; YWHAB (IntAct/BioGRID) [PMID 28514442, 33961781, 35831314, 36931259]; YWHAE (IntAct/BioGRID) [PMID 31980649, 35831314, 36931259]; YWHAG (IntAct/BioGRID/HPRD) [PMID 15324660, 15778465, 26186194, 28514442, 33961781, 35831314]; YWHAH (IntAct/BioGRID) [PMID 28514442, 33961781, 36931259]; YWHAQ (IntAct/BioGRID) [PMID 20618440, 26186194, 28514442, 33961781]; YWHAZ (IntAct/BioGRID) [PMID 15161933, 20618440, 22863883, 26186194, 28514442, 33961781 and 2 more]; ZBTB16 (IntAct) [PMID 36931259]; ZBTB21 (IntAct/BioGRID) [PMID 36931259]; ZBTB33 (BioGRID) [PMID 35851744]; ZC2HC1C (IntAct/BioGRID) [PMID 25416956].
SFN interacts with ZC3H18 (BioGRID) [PMID 29298432]; ZDHHC5 (IntAct) [PMID 31402609]; ZFP36 (HPRD) [PMID 11886850]; ZFP36L1 (IntAct/BioGRID) [PMID 36931259]; ZFP36L2 (IntAct/BioGRID) [PMID 36931259]; ZFYVE19 (BioGRID) [PMID 22863883]; ZNF598 (IntAct) [PMID 36931259]; ZNF629 (IntAct/BioGRID) [PMID 36931259]; ZNF638 (IntAct/BioGRID) [PMID 15778465]; ZRANB1 (BioGRID) [PMID 35944360].